# regulation of prostaglandin secretion

Organism: Homo sapiens
Source: Harmonizome dataset GO Biological Process Annotations
Set type: biological process
Association: gene-biological process associations from curated gene annotations
Measurement: association by literature curation

Any process that modulates the frequency, rate or extent of the regulated release of a prostaglandin from a cell. (Gene Ontology, GO_0032306)

Genes (11):
EDN1, IL1B, MAP2K6, MAPK9, MIF, OXT, P2RX4, P2RX7, PLA2G10, TNFRSF11A, TNFSF11

Link: http://amigo.geneontology.org/amigo/term/GO:0032306
